Signaling by AMER1 mutants
Homo sapiens, Harmonizome dataset Reactome Pathways 2024

Link: https://reactome.org/PathwayBrowser/#/R-HSA-4839748
Set type: pathway
Association: protein-pathway associations from curated pathways
Measurement: association by literature curation

Genes (14):
PPP2R1A CSNK1A1 PPP2CA PPP2R5D PPP2R5C AMER1 PPP2R5E APC PPP2R1B PPP2R5B PPP2CB AXIN1 GSK3B PPP2R5A
